Solute carrier family 22 member 8 (SLC22A8)
Therapeutic Target Database, successful target

Gene: SLC22A8
Synonyms: hROAT1; hPAHT; hOAT1; Solute carrier family 22 member 6; SLC22A8; SLC22A6; Renal organic anion transporter 1; PAHT; PAH transporter; OAT1
Class: Major facilitator superfamily
Function: Involved in the renal elimination of endogenous and exogenous organic anions. Functions as organic anion exchanger when the uptake of one molecule of organic anion is coupled with an efflux of one molecule of endogenous dicarboxylic acid (glutarate, ketoglutarate, etc).

Drugs by highest clinical status
Approved: Probenecid (blocker); FLUORESCEIN (inhibitor)
Phase 2: Buproprion+zonisamide (blocker)
Investigative: AMINOHIPPURIC ACID (inhibitor); GLUTARATE (inhibitor); ADIPATE (inhibitor); 3R14S-OCHRATOXIN A (inhibitor); HEPTANOATE (inhibitor)
